Cell type: Papillary Fibroblast, Skin
Species: Mus musculus
Database: CellMarker 2.0
Papers: Lef19 expression in fibroblasts maintains developmental potential in adult skin to regenerate wounds. eLife 2020 (PMID 32990218)
Tissue: Skin
Condition: normal

Marker genes (3):
- Dkk1 (dickkopf WNT signaling pathway inhibitor 1): experiment (PMID 32990218)
- Dpp4 (dipeptidylpeptidase 4): experiment (PMID 32990218)
- Lef1 (lymphoid enhancer binding factor 1): experiment (PMID 32990218)
